# ARID2 (AT-rich interaction domain 2)

Organism: Homo sapiens
Source: ChEA3, GTEx co-expression library
Content: the 300 genes whose expression follows the factor's most closely across GTEx samples

Co-expressed genes (300):
USP42, SENP1, ZMYM2, KDM5B, GEMIN4, MLLT10, RNF168, ST7L, NUP98, MBTD1, DCAF5, GIGYF2, BRD1, ARIH1, NUP155, TRIM13, GMPS, NUP188, KDM2A, ANKLE2, CNOT1, TRIP12, ZNF433, R3HCC1L, MED26,
ATRIP, KDM5A, TPR, DCAF1, PROSER3, KIF27, BAZ2A, FBRS, NUP214, MBD1, TRAPPC8, SPDYA, SAP130, ALMS1, DCST1, TBP, COIL, RBM44, ANKMY1, PHF13, ZFAND4, SFMBT1, ZFP91, PHF8, HORMAD1,
BAG5, CUL3, DDX20, KDM1A, SRRT, RNF138, PSORS1C1, DOT1L, CSNK2A2, ZC3H14, AHCTF1, TRIM33, CENPU, SLC6A16, RNF38, EID3, ARFGEF1, KATNA1, TSSK4, GTF3C2-AS1, KDM3A, MAP3K14-AS1, BRAP, ADNP2, IQUB,
DDX4, TEX56P, CSNK1G1, ZNF574, USP7, IHO1, MEX3C, CEP76, PCAT6, HSF5, DBF4, WDR53, BAG6, LINC01206, C22orf23, TBL2, PPM1G, ATXN2L, CCDC158, DDX43, DNAH8, CNOT10, QRICH1, SMPD2, CNTD1,
NUP210L, ARL4A, CNTRL, PHF7, TRIM28, TERB1, RNF17, AGBL5, RNF32, KRABD1, RBMXL2, ZPBP2, NR6A1, RAE1, RBM46, TTLL5, WDR87, TTC12, MEIOC, PABPC3, NAA11, ZNF766, SPATA22, SHCBP1L, TESMIN,
SPMIP4, SF3A1, PKDREJ, GAPVD1, MAEL, SYCP2, ISG20L2, ODF2, BRDT, SWT1, ZPBP, FAM186B, TKTL2, AKR1E2, SLC25A31, SOX30, RNF19B, AURKC, CATSPERE, LCA5L, SLC9B1, IQCN, ACR, STK31, KDM4D,
CDK12, HDGFL1, CNTROB, MDC1, KLHL10, SYCE2, ADAM29, ZCCHC14, ZNF646, MRGBP, SYCP3, ASZ1, TEX14, PPP4R3A, ADAD1, MOV10L1, BOLL, FKBP6, PAPOLB, PP2D1, KIAA0586, MROH2B, G2E3, CCT6B, DMRTB1,
TPD52L3, RGS22, SLCO6A1, C5orf47, XRCC6, ZNF541, CATSPERT, ADAM30, KRT18P55, DAZL, SPACA1, TMEM225B, LINC00837, CCDC172, LINC02367, REXO5, GPC2, KIF2C, LINC02901, ACRBP, USP37, YBX2, CCDC110, LRRC37A11P, UBN1,
SPATA31F1, NT5C1B, ZNF677, CATSPERG, CCER1, SPATA31G1, GTSF1, C11orf65, PABPC1, DEUP1, TCAM1P, CCDC7, ADAM2, BOD1L2, CALR3, EP300, MAJIN, FAM217A, C9orf43, AKAP3, TCP11, SCAF4, ROPN1, PSMA8, FBXO24,
TERB2, DDI1, ZC3H11D, SPATA16, GK2, SLC25A3P1, BTG4, LDHC, EXD1, HORMAD2, ADAM32, GAPDHS, TMPRSS12, CCDC116, MEX3B, DMRTC2, ZBTB20, LEF1-AS1, CCDC87, DDX39A, HSF2BP, PIWIL1, MEIOB, WDR62, SRRM2-AS1,
KIF2B, CHCT1, DSCR8, DCAF4L2, CCDC42, LRRC36, SYCP1, ANKRD7, SMC1B, TTC29, CBX2, PRPS1L1, PDHA2, CATSPERD, CCDC83, PPP1R2B, CCDC62, RPL10L, PFN4, NSUN4, CAPN11, EFCAB6, PPP3R2, SPESP1, SAXO1,
EIF4ENIF1, TEX55, C5orf58, OOEP, SLC25A2, GGA1, DRICH1, DRC5, ATP8B5P, LIG3, PRSS54, UBQLN3, CCIN, EQTN, COX8C, SMC3, ADAM18, USP44, NUTM1, DIS3L2, TSBP1, FNDC11, SPACA4, DNAAF8, CABYR
